microRNA set: box C/D snoRNP assembly (GO:0000492)
Species: Homo sapiens
Database: miEAA, GO Annotations indirect mature

microRNAs (40):
hsa-miR-215-5p hsa-miR-324-3p hsa-miR-573 hsa-miR-550b-2-5p hsa-let-7b-3p hsa-miR-1301-3p hsa-miR-100-3p hsa-miR-4660 hsa-miR-124-3p hsa-miR-92a-3p hsa-miR-197-3p hsa-let-7f-2-3p hsa-miR-4795-5p hsa-miR-1185-2-3p hsa-miR-192-5p hsa-miR-6889-3p hsa-miR-16-5p hsa-miR-3616-5p hsa-let-7f-1-3p hsa-miR-5047 hsa-miR-339-5p hsa-miR-505-3p hsa-let-7a-3p hsa-miR-1229-3p hsa-let-7b-5p
hsa-miR-26b-5p hsa-miR-1185-1-3p hsa-miR-193b-3p hsa-miR-149-5p hsa-miR-6807-5p hsa-miR-5089-5p hsa-miR-3944-5p hsa-miR-410-3p hsa-miR-378a-3p hsa-miR-144-5p hsa-miR-4789-5p hsa-miR-670-5p hsa-miR-98-3p hsa-miR-421 hsa-miR-4677-3p
